Set: kcne2
Organism: Homo sapiens
Source: Harmonizome dataset GeneRIF Biological Term Annotations
Set type: biological term
Association: gene-biological term associations from literature-supported statements describing functions of genes
Measurement: association by literature curation
potassium channel, voltage gated subfamily E regulatory beta subunit 2. Voltage-gated potassium (Kv) channels represent the most complex class of voltage-gated ion channels from both functional and structural standpoints. Their diverse functions include regulating neurotransmitter release, heart rate, insulin secretion, neuronal excitability, epithelial electrolyte transport, smooth muscle contraction, and cell volume. This gene encodes a member of the potassium channel, voltage-gated, isk-related subfamily. This member is a small integral membrane subunit that assembles with the KCNH2 gene product, a pore-forming protein, to alter its function. This gene is expressed in heart and muscle and the gene mutations are associated with cardiac arrhythmia. [provided by RefSeq, Jul 2008] (NCBI Entrez Gene Database, 9992)

Genes (11):
- BACE1 (beta-secretase 1)
- CAV3 (caveolin 3)
- HCN4 (hyperpolarization activated cyclic nucleotide gated potassium channel 4)
- KCNE1 (potassium voltage-gated channel subfamily E regulatory subunit 1)
- KCNE2 (potassium voltage-gated channel subfamily E regulatory subunit 2)
- KCNE4 (potassium voltage-gated channel subfamily E regulatory subunit 4)
- KCNH2 (potassium voltage-gated channel subfamily H member 2)
- KCNIP2 (potassium voltage-gated channel interacting protein 2)
- KCNJ2 (potassium inwardly rectifying channel subfamily J member 2)
- KCNQ1 (potassium voltage-gated channel subfamily Q member 1)
- SCN5A (sodium voltage-gated channel alpha subunit 5)
